# NKX1-1 (NK1 homeobox 1)

Organism: Homo sapiens
Source: ChEA3 tissue library, circulatory
Content: genes co-expressed with the factor in samples of this tissue

Co-expressed genes (300):
IGHVII-44-2, RP1-20N18.4, VCY, VCY1B, SPATA31A1, RBMY1D, IGHV3-38, RBMY1J, AP000350.7, RP11-102D18.1, RBMY2QP, MAGEC2, XAGE1A, TSPY8, RBMY2EP, CYP24A1, CST4, RP11-434D2.11, GKN3P, WI2-2118C23.2, DAZ1, MAGEA3, RP11-533K9.3, MAGEA1, GPR15,
RP11-124D2.1, MAGEA11, AP000435.3, RP11-857B24.3, RBMY1A1, PAGE1, PRYP3, MAGEC1, TGIF2LX, VENTXP3, IGKV3OR2-268, ARSH, TFAP2B, XAGE1B, RP11-173D3.3, FETUB, RP11-613H2.3, SDR42E1P4, OLFM3, SMR3B, DAZ4, RP11-690C23.4, BFSP2, RP11-807H22.5, TFF1,
RP11-510M2.8, PCDHA12, LYPD8, RAD23BP2, IGHV3-43, MAGEA2B, RLN3, RP11-125A15.3, FMR1NB, OR7E43P, LOC102723475, CKS1BP5, RP11-107C16.2, SIGLEC6, RNF186, CTD-2139B15.1, SPDYE20P, CCDC185, MAGEB6, RP11-299H22.3, RP4-640E24.1, RP11-506K19.2, LACRT, RPL23AP4, TPTE2P4,
RP11-211N8.6, MARCHF10, RSL24D1P5, CASR, BRD7P6, STAC, KIR2DS2, SYT14P1, DMRT3, AZGP1, CSAG3, SPANXD, SPMIP9, OR5E1P, CD177P1, LCE1E, RP11-447E20.1, ADAM21, CPA4, CCDC179, TCHHL1, PIGV, LUZP4, AC090018.1, CCL25,
CCDC9B, MAGEA12, ENTREP2, LLNLR-285B5.1, CDH10, SLC16A9, TFDP3, RP3-341D10.1, CSAG1, AC009237.16, SLC34A1, ADAMTS17, SCB-64M4.1, PASD1, YWHABP1, VN1R93P, OR7E22P, RP11-112J1.3, RP11-155G15.3, RP11-396C23.3, CU104787.1, ASPHD1, RP11-107P7.6, HSPE1P22, RP11-28B23.1,
IZUMO1R, CTD-2108O9.4, GPC4, ALG1L5P, PI3, TAS1R1, RPL7P43, GDF6, OR10AB1P, RP11-291O7.1, KRT17P2, KRTAP1-3, OR4C1P, SPRR1B, NOTCH2P1, RP11-640M9.4, SDSL, KRTAP13-2, VCX3A, RP11-311H10.7, RP11-529A4.4, OR51F5P, ARHGAP25, PLPP7, TAS2R1,
RARRES2P9, RNASE12, RP11-104C4.2, SLC25A20, TCTA, NR0B2, PARP1P2, KRT9, CYB5R1, CRYGD, RP11-972P1.8, AC010468.3, LINC02914, DEFB106A, DEFB116, IGKV2OR2-2, IGKV2OR2-8, IGLJ5, KRTAP23-1, OR11K1P, OR2A41P, OR4A7P, OR4C3, OR4C48P, OR51C4P,
OR6P1, OR7D1P, RP11-162D9.1, RP11-179G8.1, RP11-19P22.2, RP11-598D12.1, RP11-726G23.3, STARP1, SYCN, TRAV9-1, OR8F1P, NTF3, OR8G3, C4orf51, AC138647.1, FBP2, AC084121.14, RP11-493E3.2, MYRF, OR7E12P, RP11-524L6.3, OR10T2, RP11-56P9.4, RUFY4, RP11-29H23.6,
GKN2, ARF1P1, OR52Z1, ADRA1B, IGLV1-50, OR5P3, HSFY1P1, ALDH1A3, CYP4F10P, BMI1P1, PCDHB17P, AC009238.8, IGLJ6, RPSAP70, ANKRD30A, ARL2BPP2, RP11-552J9.6, AC106883.1, OR11J5P, OR51A3P, OR7A11P, PUDPP3, RP11-1118M6.2, OR5H15, IFNA16,
AP000438.4, OR10G3, RP11-269G24.7, RP11-44K6.5, RP11-810P12.6, OR13J1, RP11-48L13.1, RP11-179A10.3, DNTT, CDKN2A, OR51L1, BPIFB6, TP53TG3E, H2AP, RP11-798K23.3, DAW1, KRTAP12-1, DLGAP1, RP6-60B16.1, TRAV41, TEX13C, LHFPL1, OR5BC1P, NDUFA3P4, RGS4,
OLIG1, AC080002.1, AL591704.9, KRTAP13-3, LL22NC03-84E4.13, OR4C6, RP11-529A4.5, AC171558.1, BRSK1, OR6Q1, AC083760.1, RBM22P5, KCNK6, MTND3P22, OR8J1, CREB3, OR51F4P, OR11G1P, RPSAP35, IGLV3-4, OR8A2P, OR8K3, RP11-362M19.1, HRCT1, ART2BP,
CH507-154B10.3, OR4X2, GSTA2, CNKSR2, CDH8, IL22RA2, NXF2B, RP1-53C18.3, CCND3P2, KRTAP29-1, RP11-548K12.12, DEFB127, IGHV1-45, OR4Q2, CTD-2335O3.2, RPL12P45, KLHL10, PRDX4P1, ABCF2P2, MTND2P19, ISCA1P4, MAGEA6, RP11-618I10.1, ZNF734P, OR4C10P
